# Promyelocyte (id:521)

Organism: Homo sapiens
Source: Enrichr library HuBMAP ASCT plus B augmented w RNAseq Coexpression
Set type: marker genes of a cell type
Resource: https://hubmapconsortium.github.io/ccf-asct-reporter/

Genes (96):
- S100A12 (S100 calcium binding protein A12)
- SIGLEC5 (sialic acid binding Ig like lectin 5)
- LAIR1 (leukocyte associated immunoglobulin like receptor 1)
- TYROBP (transmembrane immune signaling adaptor TYROBP)
- SIRPB2 (signal regulatory protein beta 2)
- FLT3 (fms related receptor tyrosine kinase 3)
- PADI4 (peptidyl arginine deiminase 4)
- TSPAN32 (tetraspanin 32)
- HK3 (hexokinase 3)
- RAB44 (RAB44, member RAS oncogene family)
- SIGLEC17P (sialic acid binding Ig like lectin 17, pseudogene)
- WAS (WASP actin nucleation promoting factor)
- BTK (Bruton tyrosine kinase)
- LILRA1 (leukocyte immunoglobulin like receptor A1)
- C1orf162 (chromosome 1 open reading frame 162)
- SIGLEC14 (sialic acid binding Ig like lectin 14)
- TIFAB (TIFA inhibitor)
- BPI (bactericidal permeability increasing protein)
- LGALS12 (galectin 12)
- ELANE (elastase, neutrophil expressed)
- CSF3R (colony stimulating factor 3 receptor)
- CD300A (CD300a molecule)
- DEFA4 (defensin alpha 4)
- CLEC12A (C-type lectin domain family 12 member A)
- PRSS57 (serine protease 57)
- NCF1C (neutrophil cytosolic factor 1C (pseudogene))
- MS4A3 (membrane spanning 4-domains A3)
- RETN (resistin)
- NCF4 (neutrophil cytosolic factor 4)
- NCF1B (neutrophil cytosolic factor 1B (pseudogene))
- RNASE2 (ribonuclease A family member 2)
- PRG2 (proteoglycan 2, pro eosinophil major basic protein)
- FES (FES proto-oncogene, tyrosine kinase)
- PRTN3 (proteinase 3)
- APOBR (apolipoprotein B receptor)
- CST7 (cystatin F)
- CD244 (CD244 molecule)
- CD300LB (CD300 molecule like family member b)
- RASGRP2 (RAS guanyl releasing protein 2)
- PRAM1 (PML-RARA regulated adaptor molecule 1)
- DEFA3 (defensin alpha 3)
- FUT7 (fucosyltransferase 7)
- LAT2 (linker for activation of T cells family member 2)
- ATP8B4 (ATPase phospholipid transporting 8B4 (putative))
- SPNS3 (SPNS lysolipid transporter 3, sphingosine-1-phosphate (putative))
- DEFA1 (defensin alpha 1)
- LILRA2 (leukocyte immunoglobulin like receptor A2)
- SPI1 (Spi-1 proto-oncogene)
- SIRPD (signal regulatory protein delta)
- MYO1F (myosin IF)
- RGS18 (regulator of G protein signaling 18)
- ADGRG3 (adhesion G protein-coupled receptor G3)
- MCEMP1 (mast cell expressed membrane protein 1)
- DOK3 (docking protein 3)
- GAPT (GRB2 binding adaptor protein, transmembrane)
- CEACAM4 (CEA cell adhesion molecule 4)
- PROK2 (prokineticin 2)
- CXCR2 (C-X-C motif chemokine receptor 2)
- CTSG (cathepsin G)
- CD300LF (CD300 molecule like family member f)
- FCGR1CP (Fc gamma receptor Ic, pseudogene)
- DOK2 (docking protein 2)
- AIF1 (allograft inflammatory factor 1)
- RASGRP4 (RAS guanyl releasing protein 4)
- LRRC25 (leucine rich repeat containing 25)
- NFE2 (nuclear factor, erythroid 2)
- CD33 (CD33 molecule)
- TRPC2 (transient receptor potential cation channel subfamily C member 2 (pseudogene))
- CLC (Charcot-Leyden crystal galectin)
- C19orf38 (chromosome 19 open reading frame 38)
- MNDA (myeloid cell nuclear differentiation antigen)
- SIGLEC7 (sialic acid binding Ig like lectin 7)
- LYL1 (LYL1 basic helix-loop-helix family member)
- CFP (complement factor properdin)
- OSCAR (osteoclast associated Ig-like receptor)
- AHSP (alpha hemoglobin stabilizing protein)
- HCK (HCK proto-oncogene, Src family tyrosine kinase)
- NKG7 (natural killer cell granule protein 7)
- NLRP3 (NLR family pyrin domain containing 3)
- PARVG (parvin gamma)
- P2RX1 (purinergic receptor P2X 1)
- MPO (myeloperoxidase)
- PLEK (pleckstrin)
- RNASE3 (ribonuclease A family member 3)
- LST1 (leukocyte specific transcript 1)
- CEBPE (CCAAT enhancer binding protein epsilon)
- AZU1 (azurocidin 1)
- DEFA1B (defensin alpha 1B)
- CAMP (cathelicidin antimicrobial peptide)
- CD300C (CD300c molecule)
- SIGLEC22P (sialic acid binding Ig like lectin 22, pseudogene)
- GMFG (glia maturation factor gamma)
- NFAM1 (NFAT activating protein with ITAM motif 1)
- IGLL1 (immunoglobulin lambda like polypeptide 1)
- C11orf21 (chromosome 11 open reading frame 21)
- LYZ (lysozyme)
